GO term: negative regulation of protein localization to nucleus
Species: Candidozyma auris
Database: Gene Ontology annotations
Description: Any process that stops, prevents or reduces the frequency, rate or extent of protein localization to nucleus.
Identifier: GO:1900181
Synonyms: down regulation of protein localisation to nucleus; down regulation of protein localization in cell nucleus; down regulation of protein localization in nucleus; down regulation of protein localization to nucleus; down-regulation of protein localisation to nucleus; down-regulation of protein localization in cell nucleus
Parent terms: is a regulation of protein localization to nucleus; is a negative regulation of protein localization
Regulates: negatively regulates protein localization to nucleus
Child terms with annotated genes: negative regulation of protein import into nucleus (1)
Aspect: biological process
Evidence codes: IEA electronic annotation

Genes annotated directly (1):
- B9J08_002792: acts upstream of or within, IEA

Further genes annotated to more specific terms (1):
B9J08_005567
